Organism: Homo sapiens
Source: Harmonizome dataset GO Cellular Component Annotations 2015
Set type: cellular component

Genes (74):
- AHI1 (Abelson helper integration site 1)
- ANO2 (anoctamin 2)
- ARL3 (ARF like GTPase 3)
- ARR3 (arrestin 3)
- ATP8A2 (ATPase phospholipid transporting 8A2)
- BBS4 (Bardet-Biedl syndrome 4)
- CACNA1F (calcium voltage-gated channel subunit alpha1 F)
- CEP290 (centrosomal protein 290)
- CEP89 (centrosomal protein 89)
- CETN1 (centrin 1)
- CETN2 (centrin 2)
- CNGB3 (cyclic nucleotide gated channel subunit beta 3)
- ELMOD3 (ELMO domain containing 3)
- FAM161A (FAM161 centrosomal protein A)
- GNAT1 (G protein subunit alpha transducin 1)
- GNAT2 (G protein subunit alpha transducin 2)
- GNAT3 (G protein subunit alpha transducin 3)
- GPR83 (G protein-coupled receptor 83)
- GRXCR1 (glutaredoxin and cysteine rich domain containing 1)
- IFT122 (intraflagellar transport 122)
- IFT140 (intraflagellar transport 140)
- IFT20 (intraflagellar transport 20)
- IFT52 (intraflagellar transport 52)
- IFT57 (intraflagellar transport 57)
- IFT88 (intraflagellar transport 88)
- INHA (inhibin subunit alpha)
- IQCB1 (IQ motif containing B1)
- KIF17 (kinesin family member 17)
- KIFAP3 (kinesin associated protein 3)
- KNCN (kinocilin)
- MAK (male germ cell associated kinase)
- MCHR1 (melanin concentrating hormone receptor 1)
- MERTK (MER proto-oncogene, tyrosine kinase)
- MYO3B (myosin IIIB)
- MYO5A (myosin VA)
- MYO7A (myosin VIIA)
- MYRIP (myosin VIIA and Rab interacting protein)
- NPHP1 (nephrocystin 1)
- NPHP4 (nephrocystin 4)
- NPY2R (neuropeptide Y receptor Y2)
- OCRL (OCRL inositol polyphosphate-5-phosphatase)
- PCARE (photoreceptor cilium actin regulator)
- PCDH15 (protocadherin related 15)
- PCM1 (pericentriolar material 1)
- PDC (phosducin)
- PKD1L1 (polycystin 1 like 1, transient receptor potential channel interacting)
- PKD2 (polycystin 2, transient receptor potential cation channel)
- PKD2L1 (polycystin 2 like 1, transient receptor potential cation channel)
- PPEF2 (protein phosphatase with EF-hand domain 2)
- PRKCA (protein kinase C alpha)
- PROM1 (prominin 1)
- PTGS1 (prostaglandin-endoperoxide synthase 1)
- PTPRK (protein tyrosine phosphatase receptor type K)
- RAB27A (RAB27A, member RAS oncogene family)
- RAB8A (RAB8A, member RAS oncogene family)
- RHO (rhodopsin)
- RP1 (RP1 axonemal microtubule associated)
- RPGR (retinitis pigmentosa GTPase regulator)
- RPGRIP1 (RPGR interacting protein 1)
- SAG (S-antigen visual arrestin)
- SHANK2 (SH3 and multiple ankyrin repeat domains 2)
- SPATA7 (spermatogenesis associated 7)
- SPTBN5 (spectrin beta, non-erythrocytic 5)
- SSTR3 (somatostatin receptor 3)
- STRC (stereocilin)
- TBCC (tubulin folding cofactor C)
- TOPORS (TOP1 binding arginine/serine rich protein, E3 ubiquitin ligase)
- TTC8 (tetratricopeptide repeat domain 8)
- TUBG1 (tubulin gamma 1)
- TULP1 (TUB like protein 1)
- USH1C (USH1 protein network component harmonin)
- USH2A (usherin)
- WDR19 (WD repeat domain 19)
- WHRN (whirlin)

Set: nonmotile primary cilium
A primary cilium which contains a variable array of axonemal microtubules but does not contain molecular motors. Nonmotile primary cilia are found on many different cell types and function as sensory organelles that concentrate and organize sensory signaling molecules. (Gene Ontology, GO_0031513)
Link: http://amigo.geneontology.org/amigo/term/GO:0031513
